negative regulation of CD8-positive, alpha-beta T cell activation (GO:2001186)
Homo sapiens, miEAA, GO Annotations indirect mature

microRNAs (84):
hsa-miR-101-3p, hsa-miR-103a-2-5p, hsa-miR-103a-3p, hsa-miR-1193, hsa-miR-124-3p, hsa-miR-1252-3p, hsa-miR-1273c, hsa-miR-1299, hsa-miR-138-5p, hsa-miR-143-3p, hsa-miR-152-3p, hsa-miR-152-5p, hsa-miR-15a-5p, hsa-miR-15b-5p, hsa-miR-16-5p, hsa-miR-190a-3p, hsa-miR-194-5p, hsa-miR-195-5p, hsa-miR-1976, hsa-miR-200a-3p, hsa-miR-200b-3p, hsa-miR-200c-3p, hsa-miR-214-3p, hsa-miR-2392, hsa-miR-29c-3p,
hsa-miR-324-5p, hsa-miR-326, hsa-miR-329-3p, hsa-miR-335-3p, hsa-miR-338-5p, hsa-miR-34a-3p, hsa-miR-34b-5p, hsa-miR-362-3p, hsa-miR-363-5p, hsa-miR-3662, hsa-miR-377-3p, hsa-miR-378a-5p, hsa-miR-380-5p, hsa-miR-3941, hsa-miR-3977, hsa-miR-3978, hsa-miR-424-5p, hsa-miR-4496, hsa-miR-4503, hsa-miR-4511, hsa-miR-4537, hsa-miR-4708-5p, hsa-miR-4731-3p, hsa-miR-4770, hsa-miR-4775,
hsa-miR-4782-5p, hsa-miR-4789-3p, hsa-miR-4789-5p, hsa-miR-4790-3p, hsa-miR-4801, hsa-miR-497-5p, hsa-miR-5011-5p, hsa-miR-513a-5p, hsa-miR-516b-5p, hsa-miR-5694, hsa-miR-570-3p, hsa-miR-5706, hsa-miR-582-5p, hsa-miR-593-3p, hsa-miR-601, hsa-miR-603, hsa-miR-6088, hsa-miR-6128, hsa-miR-640, hsa-miR-651-3p, hsa-miR-665, hsa-miR-6790-3p, hsa-miR-6792-5p, hsa-miR-6821-3p, hsa-miR-6838-5p,
hsa-miR-6843-3p, hsa-miR-6848-3p, hsa-miR-6878-3p, hsa-miR-708-5p, hsa-miR-8485, hsa-miR-875-3p, hsa-miR-885-3p, hsa-miR-940, hsa-miR-95-5p
